intramolecular phosphotransferase activity
Danio rerio, Gene Ontology annotations

Catalysis of the transfer of a phosphate group from one position to another within a single molecule.

Identifier: GO:0016868
Synonyms: intramolecular transferase activity, phosphotransferases; phosphomutase activity; phosphotransferase activity, with regeneration of donors, apparently catalyzing intramolecular transfers
Parent terms: is a intramolecular transferase activity
Child terms with annotated genes: bisphosphoglycerate mutase activity (1); phosphomannomutase activity (1); phosphoglycerate mutase activity (1)
Aspect: molecular function
Evidence codes: IEA electronic annotation

Genes annotated directly (2):
- pgm5 (phosphoglucomutase 5): enables, IEA
- pgam1b (phosphoglycerate mutase 1b): enables, IEA

Further genes annotated to more specific terms (1):
pmm1
